PD086095
Homo sapiens, Probes & Drugs

Targets (7):
- GBA1 (glucosylceramidase beta 1): biochemical pActivity 6.7
- GAA (alpha glucosidase): biochemical pActivity 6.3
- MGAM (maltase-glucoamylase): biochemical pActivity 4.82
- AGL (amylo-alpha-1,6-glucosidase and 4-alpha-glucanotransferase): biochemical pActivity 5.4
- GBA2 (glucosylceramidase beta 2): biochemical pActivity 9.0
- UGCG (UDP-glucose ceramide glucosyltransferase): biochemical pActivity 6.3; cellular pActivity 6.3
- PDGFB (platelet derived growth factor subunit B): biochemical pActivity 5.46
